germ plasm oskar mRNA localization
Drosophila melanogaster, Gene Ontology annotations

Any process in which oskar mRNA is transported to, or maintained in, the germ plasm.

Identifier: GO:0045451
Synonyms: establishment and maintenance of germ plasm oskar mRNA localization; germ plasm oskar mRNA localisation
Parent terms: is a germ plasm mRNA localization
Aspect: biological process
Evidence codes: IDA direct assay; IEP expression pattern; IGI genetic interaction; IMP mutant phenotype; IPI physical interaction; NAS non-traceable author statement; TAS traceable author statement

Genes annotated directly (27):
- DCTN2-p50 (Dynactin 2, p50 subunit): involved in, IDA (has input osk) PMID:26265702
- orb (oo18 RNA-binding protein): involved in, IMP PMID:7926753
- glo (glorund): involved in, IMP PMID:19013444
- tsu (tsunagi): involved in, TAS PMID:12441250; TAS PMID:12446149
- DCP2 (Decapping protein 2): involved in, IMP PMID:32007453
- capu (cappuccino): involved in, TAS PMID:11700288
- Pat1 (Protein interacting with APP tail-1): involved in, IMP PMID:20630947
- Tm1 (Tropomyosin 1): involved in, TAS PMID:11700288; TAS PMID:12446149; IMP PMID:27802167; IMP PMID:7566149
- sqd (squid): involved in, IEP PMID:15791421
- rump (rumpelstiltskin): involved in, IGI with lost PMID:21752933
- btz (barentsz): involved in, IMP PMID:11481346; TAS PMID:12446149; IPI with CG7483 PMID:14973490
- exu (exuperantia): involved in, TAS PMID:11700288
- Ge-1 (Ge-1): involved in, IMP PMID:21655181; IMP PMID:32007453
- chic (chickadee): involved in, TAS PMID:11700288
- Rbsn-5 (Rabenosyn-5): involved in, IMP PMID:18272590
- Khc (Kinesin heavy chain): involved in, NAS PMID:12477402; IMP PMID:27802167
- mago (mago nashi): involved in, TAS PMID:12441250; TAS PMID:12446149
- spir (spire): involved in, TAS PMID:11700288
- CG7483 (uncharacterized protein): involved in, IGI with btz PMID:14973490
- egl (egalitarian): involved in, IMP PMID:27017624
- Hrb27C (Heterogeneous nuclear ribonucleoprotein at 27C): involved in, IMP PMID:15130488
- par-1 (par-1): involved in, TAS PMID:11700288
- DCP1 (Decapping protein 1): involved in, IMP PMID:16678775; IMP PMID:32007453
- SmD3 (Small ribonucleoprotein particle protein SmD3): involved in, IMP PMID:20570937
- Rab6 (Rab6): involved in, IMP PMID:17329360
- Chc (Clathrin heavy chain): involved in, IMP PMID:24718986
- lost (lost): involved in, IGI with rump PMID:21752933
